ZNF557 (zinc finger protein 557)
Homo sapiens, ChEA3 tissue library, skin

Content: genes co-expressed with the factor in samples of this tissue

Co-expressed genes (300):
MORN3, C5AR2, SPIB, ZNF382, FCAR, RP11-307A17.2, NIBAN3, ZNF556, KLB, FRRS1L, ZNF713, SAG, AP4S1, ZNF774, RP11-169L17.3, HCAR1, A1BG, KIR3DX1, RP11-286N22.8, GALR1, CA5A, HAMP, PDE6A, ACBD7, NPFFR1,
CTD-2521M24.4, TMEM236, NLRP12, ZNF169, SCIMP, FAM227A, AGBL4, F2RL3, C2orf92, OLA1P3, SLC26A8, PTGES3L, ZNF844, TRIM73, TSLIG3C, PPP5D1P, ZBTB8B, ZNF383, KIF6, KCNA7, EYS, CRX, TCF23, CFAP97D1, ATP1A4,
CTCFL, PTCHD1, RP5-1000K24.2, MYT1L, RRN3P1, SSTR2, ADGRD2, SLC28A2, CFAP92, BCL2L15, MRPS17P1, TMEM213, PDE4C, NCMAP, SLC14A2, MCF2L2, TMEM116, RP11-586D19.1, ZNF793, CTRC, SCAND2P, NUGGC, ZNF665, CATSPERG, RPS6P20,
DACT3, SLC60A2, YWHAQP5, WDR31, IYD, ZNF674, NMNAT1, ARL11, CHRNA7, LY9, ZNF766, PSPN, DGKB, SLC35E3, PKD1L2, TOGARAM2, AP006285.1, AP006285.2, AC016712.1, METTL2B, LILRA2, FBXO24, C8orf34, AC110926.4, SVOP,
OPRD1, HINFP, MBD5, CCDC198, AC156455.2, SERPINA10, ONECUT3, TMC2, PDZD7, SLC27A5, CEACAM22P, C2orf81, TLR10, BEND2, SMIM31, PRR19, TMEM266, ZNF785, MEFV, CYP3A43, SLC11A1, AC073065.3, ABHD1, RP11-153I24.5, NPAP1,
SPATA6L, OR51E2, ZNF8, PDCD6IPP2, CCDC30, GLIPR1L2, EFCAB12, TMEM78, RP11-229P13.2, ACSM2B, STRC, PLEKHD1, WNT9B, ADAM29, CDC20B, CLNK, CYP1A2, IL12RB1, ST8SIA5, USHBP1, SLC52A1, FFAR4, SEPTIN14, GEMIN6, RP11-44F14.1,
EFCAB3, IZUMO1, ZNF19, P2RX5-TAX1BP3, MOBP, RP11-153M7.3, HYPK, ZNF554, SLC36A2, CABP4, ZNF385C, LRRC57, RASGRP3, TOR1AIP2, CHST6, MTFMT, TMEM192, RP11-566K19.12, MRLN, CTD-2554C21.2, ABCB9, TPTE2P2, NWD1, MPLKIP, SCN3B,
KCNG4, ZIM3, PRR27, FAM221A, ZNF154, TTC16, SFXN2, COL28A1, SNX29P2, RP11-617J18.1, KLRK1, LRRD1, AKAP5, STMND1, GOLGA6L22, POLN, RP11-646I6.3, DFFB, ZNF969P, RP11-809N15.3, IAPP, WHAMMP3, ZNF891, PTGR2, RPS6KA5,
ATP6V0D2, THAP6, ASB18, RP11-648O15.1, CAPS, AC063976.7, TERB1, RHOH, MDS2, ZNF835, RP11-483G21.3, KCNE1, IZUMO2, ZNF506, GYG2P1, SYT5, RP11-124D2.7, MTCO1P25, RP11-77H9.1, KCNK3, VENTXP4, SLA2, DNAJB7, RBM22P2, CHRNB4,
CYP17A1, CFAP74, LINC02898, LINC03042, ACOXL, FCRL2, SULT2A1, AGXT, CATIP, CEP76, KCTD19, LGSN, UNC13C, MSANTD1, XKR9, LRRC74B, HMGB1P8, RHBG, RP11-583F2.1, LAIR1, RP11-58E21.1, RP11-270M14.1, CACNG8, SLC19A3, MAPT,
PABIR3, ZKSCAN3, C4BPB, PCDHA4, GPR82, USP8, SIGLEC8, SLC1A6, VSIG1, ZNF765, ZNF829, GTF2IRD2, RNF125, CTB-134H23.3, ZNF843, ZNF791, CTC-281F24.3, ZNF620, GRM6, CRYBB2P1, DRC8, C12orf60, CDH7, SRARP, INPP5B,
RP11-15G8.1, PDE6B, LRTOMT, RP11-1016B18.1, LILRA6, CCDC62, RPLP0P2, OLA1P2, TFPI, FAM9C, POU5F1B, ANKLE1, TAS2R4, DHODH, ZFP14, FAM47E, ESR2, RP11-111M22.2, SLC2A5, PCDHGA8, CDKL5, MYCBPAP, C1orf167, DRAXIN, CTD-2542C24.2
